# acetylcholine transport (GO:0015870)

Organism: Caenorhabditis elegans
Source: WormEnrichr library GO Biological Process GeneRIF Predicted zscore
Set type: genes predicted for the term from their co-expression with genes already linked to it

Genes (200):
aat-5 abts-3 acy-1 acy-2 aex-3 amt-3 arcp-1 arrd-17 avr-14 bug-1 C03H5.6 C26D10.6 C29H12.6 cab-1 cah-6 cal-4 camt-1 ccb-1 cdka-1 ceh-24 cest-19 cfi-1 cha-1 ckr-1 ckr-2
clh-2 clip-1 cmk-1 cpna-5 daf-37 daf-5 dgk-1 dgk-3 dgk-5 DH11.5 dmsr-1 dmsr-8 dop-1 dop-2 dop-5 drn-1 dyc-1 dyn-1 eat-4 egl-19 egl-2 egl-21 egl-8 exp-2 F10E7.9
F19C6.3 F20D6.8 F21D12.3 F25E5.16 F28E10.1 F32B5.7 F54C9.7 F54E4.3 F54G2.1 flp-1 fmil-1 frm-3 frm-8 gar-1 gar-2 gbb-1 gbb-2 glb-25 glc-3 glr-5 gpa-7 gpcp-1 H01G02.3 H10E21.5 hif-1
ida-1 ilcr-1 inx-1 jip-1 jnk-1 jph-1 K05F1.6 kcnl-1 kin-1 kin-2 klu-1 kvs-3 lad-2 lec-3 lev-10 lgc-39 lgc-46 lgc-56 lge-1 lim-9 lin-14 lron-14 M03C11.1 madd-4 marc-5
mec-1 mfsd-6 mgl-3 mpz-1 nanp-1 nca-2 ncx-4 nep-11 nep-21 nep-26 nhr-1 nlp-13 nlp-14 nlp-8 npr-2 npr-3 npr-7 nrsn-1 nrx-1 nssp-60 nssp-70 olrn-1 pde-1 pde-3 pde-4
pdf-1 pdfr-1 pghm-1 pitp-1 plc-1 pll-1 prhg-1 ptl-1 ptp-3 qui-1 rab-3 rbf-1 rga-6 rgs-6 rhgf-1 rimb-1 rpy-1 sad-1 sbt-1 seb-3 shl-1 sipa-1 slo-1 slo-2 sng-1
snt-1 snt-3 snt-4 sol-1 srsy-2 sue-1 sul-2 syd-1 T12A7.2 T28D6.4 T28D6.5 tag-180 tax-6 tbc-16 tbc-8 tom-1 tpa-1 trk-1 trp-2 twk-17 twk-2 tyra-3 ubc-17 unc-1 unc-10
unc-103 unc-104 unc-13 unc-14 unc-17 unc-18 unc-2 unc-25 unc-36 unc-41 unc-43 unc-58 unc-64 unc-7 unc-73 unc-77 unc-79 unc-80 unc-9 VM106R.1 W05H12.1 Y54G2A.26 ZC581.9 zfh-2 ZK265.7
